Tremor, Limb
Homo sapiens, Enrichr library DisGeNET

Set type: genes associated with a disease
Resource: https://www.disgenet.org

Genes (12):
- SLC12A6 (solute carrier family 12 member 6)
- ACHE (acetylcholinesterase (Yt blood group))
- ADORA2A (adenosine A2a receptor)
- ITPA (inosine triphosphatase)
- SCN8A (sodium voltage-gated channel alpha subunit 8)
- HTR1A (5-hydroxytryptamine receptor 1A)
- CHRM4 (cholinergic receptor muscarinic 4)
- CYP2D6 (cytochrome P450 family 2 subfamily D member 6 (gene/pseudogene))
- ADRB2 (adrenoceptor beta 2)
- UBE3A (ubiquitin protein ligase E3A)
- ATP7A (ATPase copper transporting alpha)
- TRH (thyrotropin releasing hormone)
